# availability

Organism: Homo sapiens
Source: Harmonizome dataset GeneRIF Biological Term Annotations
Set type: biological term
Association: gene-biological term associations from literature-supported statements describing functions of genes
Measurement: association by literature curation

Genes (232):
EWSR1, CNR1, BCAR1, ANG, HLA-DQB1, TNFRSF13C, CCNH, UNC5A, PPP1CC, F3, COL17A1, MGP, TP53, BAG3, SMC3, BNIP3, EGLN1, HGF, APOBEC3G, DRD3, SLC6A3, SQSTM1, TCN2, RARA, UNC5C,
RACK1, BIRC5, BCL2L1, PXN, IL6, COMT, TRPC7, MAT2A, TFR2, TGFA, SAMHD1, FKBP8, AMH, PDK4, EPO, ARC, SOD1, KCNE2, HHEX, SOD3, HSD11B2, MYCN, GCG, HTT, NOSTRIN,
INS, CRP, BDNF, PTGS2, HPX, CHI3L1, TLR3, PTEN, DBH, YAP1, PIK3CB, STK11, STAT1, DIO2, HLA-A, RHEB, TNFSF13B, VAMP2, PRKCB, FPR2, HTR1A, CYP27B1, ABCA1, EIF4EBP1, ITPA,
CIDEC, ITGA2B, MTHFR, MAPK14, UBQLN1, H6PD, L1CAM, KIF6, HTR2A, TRPM7, INSR, ERBB2, ESR1, DNAJB1, PIGV, GRM5, APOB, CYP11B2, PER1, ABCC8, ALDH5A1, PPARA, ERAP1, HLA-B, GH1,
SDF2L1, ELANE, GPR15, LBP, TLR9, UNC5B, MNAT1, COX4I1, KEL, SIAH2, PDGFB, MTOR, ARG1, IL1B, CAV1, CXCR4, SERPINB10, LRP1, APOA1, UCP3, PINK1, TLE1, IGF1, SP4, RAB5A,
HSPA4, U2AF1, TFRC, TH, SLC6A2, PRKCE, PER2, FTO, TARDBP, PRKCZ, ACAN, MIR451A, CD14, PKP4, NOS3, TAC1, MAOA, NGFR, IKBKG, ANXA2, HIF1A, NFKB1, CDK7, COL6A2, EGLN3,
PRKCD, HFE, ERAP2, YWHAZ, ALDH1B1, KIAA1328, MT2A, CDH1, TPO, CXCL12, DUOX2, CDKN2A, SSTR2, IDO1, SLC6A14, KLF1, PTPN12, HPSE, KDM4E, CFTR, GNRH1, RPS6KB1, LDLR, CCND1, PLA2G3,
ALDH1A1, URI1, SLC6A4, APOE, DRD2, PRKAB1, CTNND1, PAPPA, MRPS30, CXCL8, TMED10, MIR206, IGF2R, STX1A, SLC31A1, CDK6, AKT1, TGFB1, EGFR, TNFRSF13B, FTMT, FLT1, KCNJ11, TRPM4, PPM1B,
HSPA1A, CREB1, CHRNB2, BMP2, SLC16A2, AGTR2, ADORA2A, ALDH7A1, GDF15, ARNT, SLC7A11, DHCR24, SIRT1, HMOX1, OPRK1, TK2, OPRM1, ZEB1, APOA2, PLAT, OPA1, ALPL, LEP, TNFRSF8, CEBPB,
IGFBP4, PRKCA, SLC16A1, ADAM17, LTBP1, PPARGC1A, SNCA
